Organism: Bos taurus
Source: Gene Ontology annotations
Aspect: biological process
Evidence codes: IEA electronic annotation; ISS sequence or structural similarity

Genes annotated directly (2):
- LRRK2 (leucine rich repeat kinase 2): involved in, IEA
- TGM2 (transglutaminase 2): involved in, IEA; ISS

Further genes annotated to more specific terms (26):
- DRD1 (dopamine receptor D1)
- DRD2 (dopamine receptor D2)
- DRD3 (dopamine receptor D3)
- DRD4 (dopamine receptor D4)
- DRD5 (dopamine receptor D5)
- GNA11 (G protein subunit alpha 11)
- GNA14 (G protein subunit alpha 14)
- GNA15 (G protein subunit alpha 15)
- GNAI1 (G protein subunit alpha i1)
- GNAL (G protein subunit alpha L)
- GNAO1 (G protein subunit alpha o1)
- GNAS (GNAS complex locus)
- GNB1 (G protein subunit beta 1)
- GNG2 (G protein subunit gamma 2)
- HTR1A (5-hydroxytryptamine receptor 1A)
- HTR2A (5-hydroxytryptamine receptor 2A)
- HTR2B (5-hydroxytryptamine receptor 2B)
- HTR3A (5-hydroxytryptamine receptor 3A)
- HTR3B (5-hydroxytryptamine receptor 3B)
- HTR3C (5-hydroxytryptamine (serotonin) receptor 3C, ionotropic)
- HTR4 (5-hydroxytryptamine receptor 4)
- HTR6 (5-hydroxytryptamine receptor 6)
- LOC616094 (5-hydroxytryptamine receptor 3E)
- PTGER1 (prostaglandin E receptor 1)
- RGS9 (regulator of G protein signaling 9)
- SLC1A1 (solute carrier family 1 member 1)

GO term: cellular response to dopamine
Any process that results in a change in state or activity of a cell (in terms of movement, secretion, enzyme production, gene expression, etc.) as a result of a dopamine stimulus.
Identifier: GO:1903351
Parent terms: is a cellular response to catecholamine stimulus; is a response to dopamine
Child terms with annotated genes: serotonin receptor signaling pathway (9); G protein-coupled dopamine receptor signaling pathway (17)
